structural constituent of presynaptic active zone
Sus scrofa, Gene Ontology annotations

The action of a molecule that contributes to the structural integrity of a presynaptic active zone.

Identifier: GO:0098882
Synonyms: structural constituent of active zone
Parent terms: is a structural constituent of synapse
Aspect: molecular function
Evidence codes: IBA biological aspect of ancestor; IEA electronic annotation

Genes annotated directly (1):
- BSN (bassoon presynaptic cytomatrix protein): enables, IBA; IEA

Genes annotated directly: enables, IBA (4):
ERC1 ERC2 RIMS1 RIMS3
